DisGeNET Gene-Disease Associations
Organism: Homo sapiens
Source: Harmonizome
Gene-disease associations sourced from curated repositories, GWAS catalogues, animal models and the scientific literature

LRRK1 (Osteosclerotic Metaphyseal Dysplasia)
FLG (Primary Lactose Intolerance)
LCN2, RETN (Uncomplicated Infection)
IL10 (Periodontal Abscess)
TLR2 (Rheumatic Fever In Children)
NHS, VEGFA (Clinically Significant Macular Edema)
TOR1A (Psychogenic Movement Disorder)
CDK4, CDK6, CDKN2A, PPM1D (Mesencephalic Neoplasms)
BTD, HLCS, NCF4 (Perioral Eczema; A type of eczema that occurs in the lips and perioral area. (Human Phenotype Ontology, HP_0011127))
TRH (Tertiary Hypothyroidism)
KIF21A (Sensory Exotropia)
GLUL (Glutamine Deficiency, Congenital)
GZF1 (Joint Laxity, Short Stature, And Myopia)
ALB, HLA-E, HLA-G, POR, REN (Preeclampsia And Eclampsia)
GATA1, ZFPM1 (Dyserythropoietic Anemia With Thrombocytopenia)
GNA14 (Tufted Angioma Of Skin)
CCL2, CXCL8, GJA1, SLC15A3 (Bacterial Peritonitis; disease cluster belonging to disease group infection (Genetic Association Database))
TGM1 (Acral Self-Healing Collodion Baby)
FOSB (Proliferative Fasciitis)
SLC9A6 (Psychiatric Emergencies)
LMBR1 (Laurin-Sandrow Syndrome, Segmental)
CYP2A6 (Opisthorchis Felineus Infection)
CYP2B6, LEP, NR3C1, POMC (Iatrogenic Cushing'S Disease)
AGTR1, NPPA, PRDM6, PTGIS, TFAP2B, TRAF1 (Patent Ductus Arteriosus Familial)
PTH (Hepatic Hemosiderosis)
CCN2 (Rheumatic Aortic Regurgitation)
CD177, FCGR3A, FCGR3B (Alloimmune Neonatal Neutropenia)
GH1, PCSK1 (Proprotein Convertase 1 3 Deficiency)
EDN1, ENG, EPHB4, GNAI3, PLCB4, SMARCA1 (Vein Of Galen Aneurysm)
CFC1, CFC1B, DVL2, HSPG2, MED13L, TBX1 (Transposition Of The Great Arteries, Dextro-Looped 1)
